microRNA set: GCACCAC
Species: Mus musculus
Database: miEAA, miRBase Seed family mature

microRNAs (1):
- mmu-miR-770-5p
